PBMC-L3-Double-negative T 1
Homo sapiens, Enrichr library Azimuth 2023

Set type: marker genes of a cell type
Resource: https://azimuth.hubmapconsortium.org/

Genes (9):
MALAT1 LYAR LDHB NUCB2 GPR183 LEF1 C12orf57 CD8B TCF7
